# endochitinase activity

Organism: Caenorhabditis elegans
Source: Gene Ontology annotations
Aspect: molecular function
Evidence codes: IEA electronic annotation

Catalysis of the hydrolysis of nonterminal (1->4)-beta linkages of N-acetyl-D-glucosamine (GlcNAc) polymers of chitin and chitodextrins. Typically, endochitinases cleave randomly within the chitin chain.

Genes annotated directly: enables, IEA (5):
- cht-1 (putative endochitinase)
- cht-2 (GH18 domain-containing protein)
- cht-4 (GH18 domain-containing protein)
- lmd-4 (LysM domain-containing protein)
- lmd-5 (LysM Domain (peptidoglycan binding) protein)

Identifier: GO:0008843
Synonyms: 1,4-beta-poly-N-acetylglucosaminidase; chitinase; chitodextrinase; poly-beta-glucosaminidase
Parent terms: is a chitinase activity
